# Refsum disease

Organism: Homo sapiens
Source: Enrichr library Jensen DISEASES
Set type: genes associated with a disease
Resource: http://diseases.jensenlab.org/

Genes (19):
- ABITRAM (actin binding transcription modulator)
- ADI1 (acireductone dioxygenase 1)
- ALDH3A2 (aldehyde dehydrogenase 3 family member A2)
- AP1S1 (adaptor related protein complex 1 subunit sigma 1)
- CROT (carnitine O-octanoyltransferase)
- DARS2 (aspartyl-tRNA synthetase 2, mitochondrial)
- FRRS1L (ferric chelate reductase 1 like)
- GNPAT (glyceronephosphate O-acyltransferase)
- HACL1 (2-hydroxyacyl-CoA lyase 1)
- HSD17B4 (hydroxysteroid 17-beta dehydrogenase 4)
- PEX11A (peroxisomal biogenesis factor 11 alpha)
- PEX14 (peroxisomal biogenesis factor 14)
- PEX16 (peroxisomal biogenesis factor 16)
- PEX5 (peroxisomal biogenesis factor 5)
- PEX7 (peroxisomal biogenesis factor 7)
- PHYH (phytanoyl-CoA 2-hydroxylase)
- PHYHIP (phytanoyl-CoA 2-hydroxylase interacting protein)
- SACS (sacsin molecular chaperone)
- SCP2 (sterol carrier protein 2)
